Structure: AIML
Species: Caenorhabditis elegans
Database: WormBase anatomy annotations
Description: Ring interneuron
Identifier: WBbt:0003983
Parent terms: is a head neuron; is a AIM; is a embryonic cell; part of ventral ganglion (post)

Genes expressed here (52):
- acc-2 (Acetylcholine-gated chloride channel subunit acc-2): enriched, WBPaper00065841 | uncertain, WBPaper00060815
- acr-5 (Acetylcholine receptor subunit alpha-type acr-5): WBPaper00060815
- bas-1 (Aromatic-L-amino-acid decarboxylase): WBPaper00024422
- C32B5.6 (Resolvase/invertase-type recombinase catalytic domain-containing protein): WBPaper00005281
- cam-1 (Tyrosine-protein kinase receptor cam-1): WBPaper00003851
- cat-1 (Major facilitator superfamily (MFS) profile domain-containing protein): WBPaper00003348
- cat-4 (GTP cyclohydrolase 1): WBPaper00005354
- ceh-14 (LIM/homeobox protein ceh-14): WBPaper00049020; WBPaper00060123 | enriched, WBPaper00065841
- ceh-48 (One cut domain family member): WBPaper00060123 | enriched, WBPaper00061340
- coel-1 (Tubulin-specific chaperone cofactor E-like protein): WBPaper00044287
- dkf-2 (Serine/threonine-protein kinase dkf-2): WBPaper00035080
- dop-5 (G-protein coupled receptors family 1 profile domain-containing protein): WBPaper00050525
- eat-4 (Major facilitator superfamily (MFS) profile domain-containing protein;putative vesicular glutamate transporter eat-4): WBPaper00044482; WBPaper00060815 | enriched, WBPaper00065841
- exc-7 (RRM domain-containing protein): WBPaper00058767 | enriched, WBPaper00061340
- flp-10 (FMRF-Like Peptide): WBPaper00024197
- flp-12 (FMRF-Like Peptide): WBPaper00060815
- flp-14 (KHEYLRF-amide 4): uncertain, WBPaper00050496
- flp-22 (SPSAKWMRF-amide 3): WBPaper00024197 | enriched, WBPaper00061340; WBPaper00065841
- gcy-18 (Receptor-type guanylate cyclase gcy-18): WBPaper00027174
- hid-1 (Protein HID1): uncertain, WBPaper00005281
- ins-1 (Insulin-like peptide INSL5): WBPaper00028757 | enriched, WBPaper00061340; WBPaper00065841
- inx-19 (Innexin-19): WBPaper00029404; WBPaper00041675; WBPaper00060815 | enriched, WBPaper00061340; WBPaper00065841
- lgc-38 (Gamma-aminobutyric acid receptor subunit beta): WBPaper00050266 | enriched, WBPaper00061340
- lgc-53 (Neur_chan_memb domain-containing protein): WBPaper00050525
- lgc-56 (Ligand-Gated ion Channel;Ligand-gated ion channel 50): WBPaper00060815
- lim-7 (LIM/homeobox protein lim-7): WBPaper00060123 | enriched, WBPaper00061340; WBPaper00065841
- lin-29 (C2H2-type domain-containing protein;Zinc finger transcription factor lin-29): WBPaper00055982
- lin-41 (Protein lin-41): WBPaper00061922
- mbr-1 (Mblk-1-related factor 1): WBPaper00026753; WBPaper00060815 | enriched, WBPaper00061340; WBPaper00065841
- mgl-2 (G-protein coupled receptors family 3 profile domain-containing protein): WBPaper00056619
- mir-234 (ncRNA): WBPaper00056892
- mls-2 (Homeobox protein mls-2): WBPaper00031565; WBPaper00060123 | enriched, WBPaper00061340; WBPaper00065841
- mod-5 (Transporter): WBPaper00038521 | enriched, WBPaper00065841
- pat-4 (Integrin-linked protein kinase homolog pat-4): uncertain, WBPaper00044579
- pdf-1 (Pigment dispersing factor homolog pdf-1): WBPaper00041718; WBPaper00060815 | enriched, WBPaper00065841
- pdf-2 (Pigment dispersing factor homolog pdf-2): WBPaper00035124
- poml-1 (PON (paraoxonase) and MEC-6 Like): WBPaper00049330
- snet-1 (Protein snet-1): WBPaper00037677 | enriched, WBPaper00061340; WBPaper00065841
- sox-2 (HMG box domain-containing protein;Transcription factor sox-2): WBPaper00047042; WBPaper00048517 | enriched, WBPaper00065841
- srg-32 (Serpentine receptor class gamma): WBPaper00053510
- srg-58 (Serpentine receptor class gamma): WBPaper00053510
- srj-54 (Serpentine Receptor, class J): WBPaper00055982
- srxa-14 (G-protein coupled receptors family 1 profile domain-containing protein): WBPaper00053510
- tax-6 (Serine/threonine-protein phosphatase 2B catalytic subunit): WBPaper00005148
- top-1 (DNA topoisomerase 1): WBPaper00040927
- tph-1 (Biopterin-dependent aromatic amino acid hydroxylase family profile domain-containing protein): WBPaper00003903; WBPaper00060815
- tyra-3 (G-protein coupled receptors family 1 profile domain-containing protein): WBPaper00038234 | enriched, WBPaper00065841
- unc-17 (Vesicular acetylcholine transporter unc-17): WBPaper00055982
- unc-86 (Transcription factor unc-86): WBPaper00001357; WBPaper00049020; WBPaper00060123; 1 more | enriched, WBPaper00061340; WBPaper00065841
- vab-2 (Ephrin RBD domain-containing protein): WBPaper00044067 | enriched, WBPaper00065841
- zag-1 (Zinc finger E-box-binding homeobox protein zag-1): WBPaper00055360; WBPaper00060123
- zig-3 (Zwei Ig domain protein zig-3): WBPaper00004727; WBPaper00005064

Genes expressed here: WBPaper00060123 (14):
ceh-30 ceh-41 ceh-39 ceh-44 ceh-74 ceh-58 ceh-100 ceh-89 ceh-88 zfh-2 nsy-7 ceh-38 ceh-82 ceh-21

Genes expressed here: enriched, WBPaper00061340 (247):
acc-4, acr-12, acr-19, adal-1, agr-1, apt-9, aptf-4, aqp-1, atln-2, B0361.4, B0457.6, bath-3, baz-2, blos-8, C02B10.3, C03A3.1, C04B4.4, C05G5.5, C06A6.2, C07E3.8, C13F10.1, C14A11.2, C14A11.5, C14A11.6, C17E7.12,
C17H12.10, C24A3.2, C25F6.6, C25F9.16, C29H12.6, C34D1.4, C35C5.9, C43C3.4, C49C3.6, C50D2.6, C50E3.6, C50H2.5, C54G6.3, C56G2.4, cab-1, cal-3, calf-1, ccch-5, cdh-4, ceh-27, ceh-51, cfi-1, cfz-2, che-7, cka-2,
cla-1, clc-23, col-68, cpna-5, ctbp-1, cyk-3, daf-4, dmsr-1, dyb-1, egl-18, egl-21, era-1, F10E7.9, F13E9.11, F15G9.1, F18A11.5, F18E9.1, F22B5.4, F22F1.2, F25E5.16, F28E10.1, F36D4.6, F47G3.4, F52B10.3, F54B3.4,
F54E4.3, F57C12.2, F57H12.5, fbxa-137, fbxa-54, fbxa-99, fbxb-106, fbxb-77, fbxc-32, feh-1, flp-20, fox-1, gab-1, glb-18, gnrr-4, gopc-1, gpa-8, gpa-9, gpc-2, gpr-158, H01G02.3, H11E01.3, hda-4, hil-7, his-35,
his-37, his-41, hlh-19, hmg-1.1, hot-9, hpo-30, igcm-3, iglr-3, irx-1, itsn-1, jkk-1, jnk-1, K01F9.2, K10G6.9, kal-1, kcc-2, kin-24, lag-1, lec-3, lfi-1, lim-9, lin-10, lin-2, lin-5, lron-11,
lron-13, M03C11.1, M176.5, madd-4, madf-10, maf-1, marc-4, max-1, mec-2, mig-39, mnr-1, mps-1, mpz-1, msh-6, ncs-2, nhr-108, nhr-236, npr-16, npr-18, nrx-1, nssp-35, nssp-51, nssp-60, nssp-68, nssp-78,
oig-4, pac-1, pes-4, pghm-1, picc-1, pid-4, plk-2, plx-2, pqn-15, prmn-1, ptl-1, ptr-5, ptrg-1, R04E5.7, rabi-1, rgs-6, ric-19, rig-5, rimb-1, rpn-6.2, sad-1, sax-7, sbt-1, sdhd-1, sdn-1,
sdz-16, sdz-26, ser-7, shc-2, shw-3, slc-17.1, slt-1, sma-2, sol-2, spe-26, srt-69, sul-1, T06D4.6, T10B5.4, T28D6.4, tbc-18, tbc-7, tiam-1, trpp-9, tsp-14, ttr-34, ttx-1, twk-35, txt-1, unc-1,
unc-10, unc-108, unc-13, unc-24, unc-4, unc-41, unc-53, unc-63, unc-76, unc-9, vhp-1, W03G11.4, Y105C5A.1268, Y106G6G.2, Y17G7B.22, Y17G7B.8, Y37E11AL.2, Y39G8C.2, Y43B11AL.1, Y43F8C.3, Y47A7.2, Y49G5B.1, Y50E8A.5, Y53F4B.20, Y53F4B.62,
Y54E10BL.3, Y54G2A.26, Y54G2A.44, Y57G11C.22, Y58A7A.4, Y58A7A.5, Y6B3B.7, Y71G12B.3, Y73F8A.5, ZC155.4, ZC262.4, ZC449.5, ZC581.3, ZC8.6, zig-1, ZK1320.5, ZK185.5, ZK250.2, ZK287.1, ZK816.1, znf-474, ztf-15

Genes expressed here: enriched, WBPaper00061340; WBPaper00065841 (42):
- F34H10.4 (uncharacterized protein)
- F15G9.5 (uncharacterized protein)
- pgal-1 (putative peptidyl-alpha-hydroxyglycine alpha-amidating lyase pgal-1)
- nssp-10 (Neuropeptide-Like Protein;Transposase)
- nlp-70 (uncharacterized protein)
- sulp-4 (STAS domain-containing protein)
- C30A5.16 (uncharacterized protein)
- efn-4 (Ephrin-4)
- T05C1.2 (Protease III)
- ctdh-1 (CalciTonin/Diuretic Hormone 31)
- nlp-80 (Neuropeptide-Like Protein)
- npr-26 (G-protein coupled receptors family 1 profile domain-containing protein)
- R13H7.2 (G-protein coupled receptors family 1 profile domain-containing protein)
- sre-15 (Serpentine Receptor, class E (Epsilon))
- nlp-50 (Neuropeptide-Like Protein)
- tag-120 (Transmembrane BAX inhibitor motif-containing protein 4)
- nlp-55 (Neuropeptide-Like Protein)
- Y106G6G.1 (DUF4477 domain-containing protein)
- T19E7.6 (SCP2_2 domain-containing protein)
- ser-5 (G-protein coupled receptors family 1 profile domain-containing protein)
- npr-6 (G-protein coupled receptors family 1 profile domain-containing protein)
- npr-2 (G-protein coupled receptors family 1 profile domain-containing protein)
- npr-28 (G-protein coupled receptors family 1 profile domain-containing protein)
- R12B2.8 (ORF6)
- dmsr-2 (G-protein coupled receptors family 1 profile domain-containing protein)
- nssp-53 (Neuropeptide-Like Protein)
- nlp-51 (Neuropeptide-Like Protein)
- nssp-55 (Activin_recp domain-containing protein)
- cutl-15 (ZP domain-containing protein)
- mod-1 (Serotonin-gated chloride channel mod-1)
- nca-2 (Ion transport domain-containing protein)
- ssr-2 (Sperm-Specific family, class R)
- K07H8.12 (uncharacterized protein)
- ZK856.14 (Serpentine Receptor, class BC (Class B-like);Serpentine Receptor, class U)
- srx-45 (Serpentine receptor class X 45)
- Y52B11A.4 (GTP-binding protein GEM)
- Y4C6B.2 (Amino acid transporter transmembrane domain-containing protein)
- T02E1.8 (Ovule protein;uncharacterized protein)
- srab-14 (Serpentine receptor class alpha/beta-14)
- nlp-57 (Neuropeptide-Like Protein)
- flp-5 (GAKFIRF-amide)
- clec-92 (C-type lectin domain-containing protein)

Genes expressed here: enriched, WBPaper00065841 (142):
- C01G5.25 (uncharacterized protein)
- unc-6 (Netrin unc-6)
- clc-7 (Clc-like protein)
- F59B8.1 (Daxx;SPX domain-containing protein;uncharacterized protein)
- C16D9.9 (Neuropeptide-Like Protein)
- F58B4.2 (Cytochrome b5 heme-binding domain-containing protein)
- C35E7.2 (Reverse transcriptase domain-containing protein)
- ncs-6 (EF-hand domain-containing protein)
- F59A7.14 (ORF3)
- ace-4 (Carboxylic ester hydrolase)
- F59A7.5 (uncharacterized protein)
- srsy-2 (G_PROTEIN_RECEP_F1_2 domain-containing protein)
- C25B8.8 (Claudin domain-containing protein 2)
- ceh-62 (Homeobox protein ceh-62)
- R11F4.2 (G-protein coupled receptors family 1 profile domain-containing protein)
- T03G11.10 (DUF19 domain-containing protein)
- cpg-7 (Chondroitin proteoglycan 7)
- srd-32 (Serpentine receptor class delta-32)
- dop-4 (Dopamine receptor 4)
- C30A5.4 (pseudo)
- ist-1 (IRS-type PTB domain-containing protein)
- flp-27 (EASAFGDIIGELKGKGLGGRMRF-amide)
- nlp-18 (Neuropeptide-Like Protein)
- nssp-46 (CaeNaCin (Caenorhabditis bacteriocin))
- Y52B11A.20 (uncharacterized protein)
- ZK354.3 (uncharacterized protein)
- plc-1 (1-phosphatidylinositol 4,5-bisphosphate phosphodiesterase epsilon-1;Phosphoinositide phospholipase C)
- tyra-2 (Tyramine receptor tyra-2)
- F57C9.6 (G-protein coupled receptors family 1 profile domain-containing protein)
- ncs-5 (EF-hand domain-containing protein)
- srab-13 (Serpentine Receptor, class AB (Class A-like))
- ZC266.1 (G-protein coupled receptors family 1 profile domain-containing protein)
- nssp-79 (DUF5354 domain-containing protein)
- F45E12.6 (Neuropeptide-Like Protein)
- mec-4 (Degenerin mec-4)
- hog-1 (HintN domain-containing protein)
- R13H4.7 (G_PROTEIN_RECEP_F1_2 domain-containing protein)
- bam-2 (Neurexin-related protein bam-2)
- F16F9.1 (LITAF domain-containing protein)
- ace-3 (Carboxylic ester hydrolase)
- K09F5.6 (Protein tincar)
- nssp-22 (neuronal small secreted protein)
- set-11 (SET domain-containing protein)
- R07A4.2 (uncharacterized protein)
- wrk-1 (Ig-like domain-containing protein)
- nssp-3 (Neuropeptide-Like Protein)
- Y52B11A.12 (F-box domain-containing protein)
- C27H5.6 (G_PROTEIN_RECEP_F1_2 domain-containing protein)
- cnd-1 (Neurogenic differentiation factor 1)
- lurp-1 (UPAR/Ly6 domain-containing protein)
- T24D5.2 (DUF38 domain-containing protein)
- B0563.6 (G-protein coupled receptors family 1 profile domain-containing protein;putative G-protein coupled receptor B0563.6)
- ten-1 (EGF-like domain-containing protein;Teneurin-1;Tox-GHH domain-containing protein)
- mtcl-1 (Girdin)
- tsp-11 (Tetraspanin)
- F31B12.3 (uncharacterized protein)
- C34B4.3 (G_PROTEIN_RECEP_F1_2 domain-containing protein)
- spex-3 (Toxin)
- rnp-9 (RRM domain-containing protein)
- add-1 (Adducin-related protein 1;Class II aldolase/adducin N-terminal domain-containing protein)
- hst-3.1 (Sulfotransferase domain-containing protein)
- dgk-5 (Diacylglycerol kinase;Putative diacylglycerol kinase K06A1.6)
- egl-3 (Neuroendocrine convertase 2)
- gst-11 (glutathione transferase)
- nlp-52 (Neuropeptide-Like Protein)
- C04E6.7 (HAD family phosphatase)
- daf-28 (uncharacterized protein)
- F54F7.2 (ZP domain-containing protein)
- nlp-47 (Neuropeptide-Like Protein)
- bra-1 (MYND-type domain-containing protein)
- gnrr-5 (G-protein coupled receptors family 1 profile domain-containing protein)
- sre-23 (Serpentine Receptor, class E (Epsilon))
- gcy-33 (Soluble guanylate cyclase gcy-33;guanylate cyclase)
- lgc-30 (Neurotransmitter-gated ion-channel ligand-binding domain-containing protein)
- acy-2 (adenylate cyclase)
- nssp-47 (Neuropeptide-Like Protein)
- T05C1.1 (Activin_recp domain-containing protein)
- zzz-1 (G-protein coupled receptors family 1 profile domain-containing protein)
- sod-5 (Superoxide dismutase)
- gogo-1 (Thrombospondin type-1 domain-containing protein 1)
- nlp-101 (Neuropeptide-Like Protein)
- gpa-2 (Guanine nucleotide-binding protein alpha-2 subunit)
- med-1 (GATA-type domain-containing protein)
- shk-1 (Potassium voltage-gated channel protein shk-1)
- srt-53 (Serpentine Receptor, class T)
- nep-2 (Neprilysin-2)
- srd-33 (Serpentine receptor class delta-33)
- T25B9.3 (Cystatin domain-containing protein)
- npr-4 (G-protein coupled receptors family 1 profile domain-containing protein)
- zig-10 (Ig-like domain-containing protein)
- M7.12 (aralkylamine N-acetyltransferase)
- glc-4 (Glutamate-gated ChLoride channel)
- cdkl-1 (Cyclin-dependent kinase-like 1;cyclin-dependent kinase)
- F46B3.20 (pseudo)
- chhy-1 (Chondroitin hydrolase)
- sulp-1 (STAS domain-containing protein)
- Y38H8A.8 (pseudo)
- glc-2 (Glutamate-gated chloride channel subunit beta)
- mgl-3 (G-protein coupled receptors family 3 profile domain-containing protein)
- C06C3.3 (Doublecortin domain-containing protein)
- nlp-35 (Neuropeptide-Like Protein)
- C47E8.3 (G-protein coupled receptors family 1 profile domain-containing protein)
- ZK354.2 (Protein kinase domain-containing protein)
- nssp-18 (U-scoloptoxin(04)-)
- F35H12.6 (Movement protein)
- nssp-41 (MS Related Protein)
- M6.4 (EB domain-containing protein)
- C25H3.20 (ncRNA)
- txdc-15 (Thioredoxin domain-containing protein)
- hot-2 (Homolog of Odr-2 (Two))
- npr-37 (G_PROTEIN_RECEP_F1_2 domain-containing protein)
- F46B3.7 (DUF281 domain-containing protein)
- gly-12 (Alpha-1,3-mannosyl-glycoprotein 2-beta-N-acetylglucosaminyltransferase)
- rap-1 (Ras-related protein Rap-1)
- nmur-1 (G-protein coupled receptors family 1 profile domain-containing protein)
- F10E9.10 (uncharacterized protein)
- M7.8 (aralkylamine N-acetyltransferase)
- lgc-4 (Ligand-gated ion channel 4)
- ttc-39B (Tetratricopeptide repeat protein ttc-39B)
- R13H4.6 (Lon proteolytic domain-containing protein)
- nlp-11 (Neuropeptide-like peptide 11)
- R02E12.12 (RING-type domain-containing protein)
- ptb-1 (RRM domain-containing protein)
- sra-37 (G_PROTEIN_RECEP_F1_2 domain-containing protein)
- gpa-1 (Guanine nucleotide-binding protein alpha-1 subunit)
- pdfr-1 (Calcitonin receptor-like protein 1)
- egl-6 (G-protein coupled receptors family 1 profile domain-containing protein)
- acy-3 (adenylate cyclase)
- oac-12 (Acyl_transf_3 domain-containing protein)
- rab-11.2 (Ras-related protein Rab-25)
- nlp-49 (Neuropeptide-Like Protein)
- W04G5.10 (receptor protein-tyrosine kinase)
- Y38H6A.5 (Activin_recp domain-containing protein;UPAR/Ly6 domain-containing protein)
- C48B4.3 (uncharacterized protein)
- slcf-2 (Major facilitator superfamily (MFS) profile domain-containing protein)
- F16B12.4 (Coiled-coil domain-containing protein)
- F40A3.4 (Envelope glycoprotein N)
- C15C7.4 (Activin_recp domain-containing protein)
- scd-2 (ALK tyrosine kinase receptor homolog scd-2)
- aex-2 (G-protein coupled receptor aex-2)
- lrch-1 (Calponin-homology (CH) domain-containing protein)
- nssp-39 (Neuropeptide-Like Protein)
